Gene list: CSNK1D
Species: Homo sapiens
Database: Enrichr library BioPlex 2017
Set type: proteins that physically interact with the named protein or belong to its complex
Resource: http://bioplex.hms.harvard.edu/

Genes (26):
MAF1 SNX24 PER1 CRY2 FAM199X ZNF618 TDP1 SSMEM1 HMMR AKAP9 RP2 SACK1D FKBPL NXF2 SACK1H HSPA8 CACNG5 CACNG2 CSNK1E GAPVD1 CRY1 PRKAR2B PDE4DIP FAM110B VPS13B
ANKRD49
